Disease: AICAR Transformylase Inosine Monophosphate Cyclohydrolase Deficiency
Species: Homo sapiens
Database: Rat Genome Database disease ontology annotations
Identifier: DOID:9005133
Synonyms: AICA-RIBOSIDURIA; AICA-ribosiduria due to ATIC deficiency; AICA ribosuria due to ATIC deficiency; AICAR transformylase/IMP cyclohydrolase deficiency; ATIC deficiency
Parent terms: is a intellectual disability; is a epilepsy; is a Congenital Abnormalities
Evidence codes: EXP inferred from experiment; IAGP association of genotype and phenotype

Genes annotated directly (1):
- ATIC (5-aminoimidazole-4-carboxamide ribonucleotide formyltransferase/IMP cyclohydrolase): EXP from CTD PMID:15114530; IAGP from ClinVar; IAGP from OMIM; 2 more
